Single cell expression cluster 93: Hepatocytes - Bile production & excretion
Homo sapiens, Human Protein Atlas

Genes (130):
AFM, POR, CYP4A22, FAH, USP39, LIPC, GJB1, MBL2, AKR1D1, DDT, ASGR1, KNG1, APOC1, GCKR, DNMT3L, ALDH4A1, HARS1, MAT1A, ABCG8, ADH1A, CYP7A1, ADH4, BAAT, GRHPR, ABCB4,
APOA5, HSD17B6, MFSD2A, SLC2A2, AKR1C4, SEM1, CPN2, INHBE, NR0B2, GSTZ1, SULT2A1, APOA1, FMO3, RBP5, APCS, APOC3, SLC43A1, ABCG5, APOA2, BCHE, CYP3A4, SPP2, ATOX1, FUOM, HPD,
F12, CYP2E1, SLCO1B3-SLCO1B7, ECHDC2, G6PC1, ECHS1, TMBIM6, NAT8, SEC14L4, ADI1, ALDH6A1, ASPDH, MRPL55, TOR1AIP2, SIGIRR, ALB, HAO2, SERPINC1, MGMT, APOC4-APOC2, ABCC2, IGSF23, ARMC6, SOD1, APOH,
ASGR2, KDM8, UGT2B4, F7, SARDH, APOC4, AFP, AADAC, CA5A, IGFBP1, TRIM35, RDH16, KIF22, CYP2C19, LEAP2, CYP8B1, ADH6, CPS1, CYP1A2, ZC3H13, ACSM5, ZNHIT1, FCF1, CRYZ, PON3,
ACOX2, NAT2, GATM, ABCB11, SLC25A47, TSKU, GNMT, INHBC, ALDH1L1, SLCO1B3, ANG, HSD11B1, APOM, CYP3A43, EI24, RTP3, CYP39A1, SMLR1, HPR, RITA1, NR1I3, RAB17, TAT, DCXR, SLC22A1,
NMT1, RBP4, CYP4A11, NTHL1, FGF21
